Curated Gene Ontology annotations of one organism
Evidence codes: EXP inferred from experiment; IDA direct assay

cytolysis in another organism (biological process, GO:0051715)
- C0HLN6 (Turgencin-B): involved in, IDA PMID:31940927
- C0HLN5 (Turgencin-A): involved in, IDA PMID:31940927

defense response to Gram-negative bacterium (biological process, GO:0050829)
- C0HLN6: involved in, IDA PMID:31940927
- C0HLN5: involved in, IDA PMID:31940927

defense response to Gram-positive bacterium (biological process, GO:0050830)
- C0HLN6: involved in, IDA PMID:31940927
- C0HLN5: involved in, IDA PMID:31940927

extracellular region (cellular component, GO:0005576)
- C0HLN6: located in, EXP PMID:31940927
- C0HLN5: located in, EXP PMID:31940927

Organism: Synoicum turgens
